Organism: Rattus norvegicus
Source: Alliance of Genome Resources disease annotations
Evidence codes: IEA electronic annotation

Associated genes (1):
- Lrat (lecithin retinol acyltransferase): implicated via orthology, IEA based on LRAT (Hsa), Lrat (Mmu)

Disease: Leber congenital amaurosis 14
A Leber congenital amaurosis that has material basis in mutation in the LRAT gene on chromosome 4q31.
Identifier: DOID:0110188
Synonyms: LCA14; LRAT-RELATED CONDITION; LRAT-RELATED DISORDERS
Parent terms: is a autosomal recessive disease; is a retinitis pigmentosa; is a Leber congenital amaurosis
